Organism: Homo sapiens
Source: miEAA, NPInter precursor

microRNAs (3):
hsa-mir-150, hsa-mir-24-1, hsa-mir-32

microRNA set: CROCCP2
